Dgkepsilon (Diacyl glycerol kinase epsilon)
Drosophila melanogaster, TFLink, small- and large-scale evidence

Targets (3):
- ATPsynbeta (ATP synthase, beta subunit)
- CG11076 (uncharacterized protein)
- lgs (legless)
